Organism: Homo sapiens
Source: MSigDB 2026.2.Hs, GO biological process

Members (7):
- PLN (phospholamban)
- PDE4B (phosphodiesterase 4B)
- CHGA (chromogranin A)
- AKAP6 (A-kinase anchoring protein 6)
- HRC (histidine rich calcium binding protein)
- CAMK2D (calcium/calmodulin dependent protein kinase II delta)
- PDE4D (phosphodiesterase 4D)

Gene list: GOBP_REGULATION_OF_RELAXATION_OF_CARDIAC_MUSCLE
regulation of relaxation of cardiac muscle
Exact source: GO:1901897
